Organism: Homo sapiens
Source: MSigDB 2026.2.Hs, Human Phenotype Ontology

Members (8):
- CDC73 (cell division cycle 73)
- CDKN1B (cyclin dependent kinase inhibitor 1B)
- CIROZ (ciliated left-right organizer protein containing ZP-N domains)
- DIS3L2 (DIS3 like 3'-5' exoribonuclease 2)
- IFNG (interferon gamma)
- MVK (mevalonate kinase)
- TSC1 (TSC complex subunit 1)
- TSC2 (TSC complex subunit 2)

Set: HP_RENAL_HAMARTOMA
Renal hamartoma. A disordered proliferation of mature tissues that are native to the kidneys. [https://orcid.org/0000-0002-0736-9199, https://orcid.org/0000-0002-9113-2978]
Exact source: HP:0008696
